Organism: Homo sapiens
Source: Human Phenotype Ontology gene annotations

Genes with this phenotype in their diseases (9):
- APC (APC regulator of Wnt signaling pathway): 5q22 microdeletion syndrome (ORPHA:261584, occasional)
- BBS2 (Bardet-Biedl syndrome 2): retinitis pigmentosa 74 (OMIM:616562)
- CRYAB (crystallin alpha B): cataract 16 multiple types (OMIM:613763, 16/16)
- EPHA2 (EPH receptor A2): cataract 6 multiple types (OMIM:116600, 12/12)
- ITM2B (integral membrane protein 2B): ITM2B-related cerebral amyloid angiopathy 2 (OMIM:117300)
- LIM2 (lens intrinsic membrane protein 2): cataract 19 multiple types (OMIM:615277, 2/5)
- PITX3 (paired like homeodomain 3): anterior segment dysgenesis 1 (OMIM:107250, 98/98)
- VIM (vimentin): cataract 30 (OMIM:116300, 2/2)
- ZBTB20 (zinc finger and BTB domain containing 20): Primrose syndrome (OMIM:259050)

Phenotype: Posterior polar cataract
A polar cataract that affects the posterior pole of the lens.
Identifier: HP:0001115
Synonyms: Polar cataract, posterior
Parent terms: is a Polar cataract
